positive regulation of cell migration involved in sprouting angiogenesis
Macaca mulatta, Gene Ontology annotations

Any process that increases the frequency, rate or extent of cell migration involved in sprouting angiogenesis. Cell migration involved in sprouting angiogenesis is the orderly movement of endothelial cells into the extracellular matrix in order to form new blood vessels contributing to the process of sprouting angiogenesis.

Identifier: GO:0090050
Parent terms: is a positive regulation of blood vessel endothelial cell migration; is a regulation of cell migration involved in sprouting angiogenesis
Regulates: positively regulates cell migration involved in sprouting angiogenesis
Aspect: biological process
Evidence codes: IBA biological aspect of ancestor; IEA electronic annotation

Genes annotated directly (1):
- SRPX2 (sushi repeat containing protein X-linked 2): involved in, IBA; IEA

Genes annotated directly: involved in, IEA (17):
- ABL1 (ABL proto-oncogene 1, non-receptor tyrosine kinase)
- AKT3 (AKT serine/threonine kinase 3)
- ANXA1 (annexin A1)
- FGFBP1 (fibroblast growth factor binding protein 1)
- FOXC2 (forkhead box C2)
- GATA2 (GATA binding protein 2)
- GREM1 (gremlin 1, DAN family BMP antagonist)
- HDAC7 (histone deacetylase 7)
- HDAC9 (histone deacetylase 9)
- HMOX1 (heme oxygenase 1)
- JCAD (junctional cadherin 5 associated)
- KDR (kinase insert domain receptor)
- PIK3C2A (phosphatidylinositol-4-phosphate 3-kinase catalytic subunit type 2 alpha)
- PLK2 (polo like kinase 2)
- RHOJ (ras homolog family member J)
- TGFBR3 (transforming growth factor beta receptor 3)
- VEGFA (vascular endothelial growth factor A)
